Repair DNA
Homo sapiens, Enrichr library Enrichr Users Contributed Lists 2020

Set type: gene lists contributed by users
Resource: https://maayanlab.cloud/Enrichr

Genes (77):
- ACTB (actin beta)
- ACTL6A (actin like 6A)
- APIP (APAF1 interacting protein)
- ATRX (ATRX chromatin remodeler)
- BAZ1B (bromodomain adjacent to zinc finger domain 1B)
- BRCA1 (BRCA1 DNA repair associated)
- CBX5 (chromobox 5)
- CCNB1 (cyclin B1)
- CDC20 (cell division cycle 20)
- CDK9 (cyclin dependent kinase 9)
- CEBPB (CCAAT enhancer binding protein beta)
- CENPA (centromere protein A)
- CENPM (centromere protein M)
- CITED2 (Cbp/p300 interacting transactivator with ED-rich tail 2)
- CTR9 (CTR9 component of Paf1/RNA polymerase II complex)
- CYCS (cytochrome c, somatic)
- DAXX (death domain associated protein)
- DHX36 (DEAH-box helicase 36)
- DNMT1 (DNA methyltransferase 1)
- DNTTIP1 (deoxynucleotidyltransferase terminal interacting protein 1)
- DPY30 (dpy-30 histone methyltransferase complex regulatory subunit)
- EED (embryonic ectoderm development)
- EPC1 (enhancer of polycomb 1)
- EXOSC4 (exosome component 4)
- GFI1 (growth factor independent 1 transcriptional repressor)
- GMNN (geminin DNA replication inhibitor)
- HDAC1 (histone deacetylase 1)
- HDAC7 (histone deacetylase 7)
- HELLS (helicase, lymphoid specific)
- HJURP (Holliday junction recognition protein)
- HNRNPD (heterogeneous nuclear ribonucleoprotein D)
- HSPA1A (heat shock protein family A (Hsp70) member 1A)
- HSPA1B (heat shock protein family A (Hsp70) member 1B)
- ICMT (isoprenylcysteine carboxyl methyltransferase)
- ING3 (inhibitor of growth family member 3)
- IWS1 (interacts with SUPT6H, CTD assembly factor 1)
- KAT7 (lysine acetyltransferase 7)
- KPNA2 (karyopherin subunit alpha 2)
- MAX (MYC associated transcriptional regulator X)
- MCRS1 (microspherule protein 1)
- MEF2C (myocyte enhancer factor 2C)
- MIS18A (MIS18 kinetochore protein A)
- MORF4L1 (mortality factor 4 like 1)
- MORF4L2 (mortality factor 4 like 2)
- MPHOSPH8 (M-phase phosphoprotein 8)
- MSH6 (mutS homolog 6)
- MTF2 (metal response element binding transcription factor 2)
- OIP5 (Opa interacting protein 5)
- PARP1 (poly(ADP-ribose) polymerase 1)
- PER1 (period circadian regulator 1)
- PPP1CA (protein phosphatase 1 catalytic subunit alpha)
- PPP2R2A (protein phosphatase 2 regulatory subunit Balpha)
- PRMT2 (protein arginine methyltransferase 2)
- PRPF31 (pre-mRNA processing factor 31)
- PSME4 (proteasome activator subunit 4)
- RAC1 (Rac family small GTPase 1)
- RPS6KA4 (ribosomal protein S6 kinase A4)
- RUVBL1 (RuvB like AAA ATPase 1)
- SETDB2 (SET domain bifurcated histone lysine methyltransferase 2)
- SFPQ (splicing factor proline and glutamine rich)
- SMARCA5 (SNF2 related chromatin remodeling ATPase 5)
- SMYD2 (SET and MYND domain containing 2)
- SPI1 (Spi-1 proto-oncogene)
- TADA3 (transcriptional adaptor 3)
- TAF12 (TATA-box binding protein associated factor 12)
- TAF9 (TATA-box binding protein associated factor 9)
- TFAP4 (transcription factor AP-4)
- TOP2A (DNA topoisomerase II alpha)
- TUT1 (terminal uridylyl transferase 1, U6 snRNA-specific)
- UBE2A (ubiquitin conjugating enzyme E2 A)
- UHRF1 (ubiquitin like with PHD and ring finger domains 1)
- USP22 (ubiquitin specific peptidase 22)
- WDR75 (WD repeat domain 75)
- XBP1 (X-box binding protein 1)
- YWHAB (tyrosine 3-monooxygenase/tryptophan 5-monooxygenase activation protein beta)
- YWHAE (tyrosine 3-monooxygenase/tryptophan 5-monooxygenase activation protein epsilon)
- ZNF451 (zinc finger protein 451)
